Relations of Homo sapiens TRIM15 in MSigDB transcription factor motif sets, through Pathway Commons

TRIM15 has its expression controlled by GATA1; GATA3; HNF4A; LMO2; STAT5A; STAT5B; TCF3.